# ADP phosphatase activity

Organism: Candidozyma auris
Source: Gene Ontology annotations
Aspect: molecular function
Evidence codes: IEA electronic annotation

Catalysis of the reaction: ADP + H2O = AMP + phosphate + H+.

Genes annotated directly (2):
- B9J08_002126: enables, IEA
- B9J08_000912: enables, IEA

Identifier: GO:0043262
Synonyms: adenosine-diphosphatase activity
Parent terms: is a nucleoside diphosphate phosphatase activity
